Organism: Homo sapiens
Source: Enrichr library Rummagene transcription factors
Set type: gene sets mined from supplementary tables of open-access papers
Resource: https://rummagene.com/

Genes (35):
ABCB8 ANXA9 CAMSAP1 CKM CLDN11 CLPB CX3CL1 CYP1A1 DNAJC9 EML2 ESM1 EXOC4 INSIG1 IRAK4 ITGA4 IYD KLHL6 LDHA LRRC17 MED27 MNX1 MRPL42 MSRB3 RBM10 RHOQ
SEC14L4 SLC16A8 SMPD1 STBD1 SUCO TCEAL8 TMEM186 TMEM254 TSPAN7 VPS25

Set: PMC3470785-NIHMS377161-supplement-3.pdf-497-NR5A2 NR5A2
Study: PMC3470785
